Set: Spastic Syndrome
Species: Homo sapiens
Database: Harmonizome dataset DisGeNET Gene-Disease Associations
Link: https://www.disgenet.org/browser/0/1/0/C0270814
Set type: disease
Association: gene-disease associations curated from genetic association studies
Measurement: genetic association by data aggregation from genome-wide association and other genetic association studies

Genes (7):
- ADRM1 (ADRM1 26S proteasome ubiquitin receptor)
- AR (androgen receptor)
- ATXN1 (ataxin 1)
- COL17A1 (collagen type XVII alpha 1 chain)
- HTT (huntingtin)
- SYT10 (synaptotagmin 10)
- YAP1 (Yes1 associated transcriptional regulator)
